Gene-disease associations from all sources, text mining included, DisGeNET
Organism: Homo sapiens

Crystal Arthropathies: IL1B, IL1RN, IL10, CPP
Crystal nephropathy: APRT, NLRP3
Crystalline cataract: CRYGD
Cuboid-shaped vertebral bodies: KCNJ8, ABCC9
Cuboidal metacarpal: GDF5
Cullen's sign: FSHR
Cupped ribs: GPX4, IHH, PCYT1A, B3GALT6
Curly hair-ankyloblepharon-nail dysplasia syndrome: RIPK4
Curvature of spine: IFT122
Curved 4th toe phalanx: STIM1
Curved distal phalanges of the hand: LRP4, SOST
Curved fingers: USP9X
Curved linear dimple below the lower lip: FGD1
Curved toe phalanx: BBS1, ZDHHC24
Cutaneous Fistula: ITGB2
Cutaneous Follicular Lymphoma: BCL2, BCL6, STMN1, MNDA, AICDA
Cutaneous Leiomyosarcoma: FH
Cutaneous Lymphomatoid Granulomatosis: RMRP
Cutaneous Malignant Melanoma 2: CDKN2A
Cutaneous Small Vessel Vasculitis: GZMB, IL10, IL12RB1, TGFB1
Cutaneous allodynia: ASIC1, CALCA, S100A12
Cutaneous anthrax: CAT, PON1, MARCHF6
Cutaneous capillary malformation: RASA1, EPHB4
Cutaneous focal mucinosis: KRT20, C17orf97
Cutaneous hyperalgesia: GDNF
Cutaneous leiomyoma: FH
Cutaneous leiomyosarcoma (less common): FH
Cutaneous lichen amyloidosis: RET
Cutaneous mucormycosis: CARD9
Cutaneous neurofibroma: AKT1, AR, HOXB7, LEP, NF1
Cutaneous nocardiosis: HSPD1
Cutaneous polyarteritis nodosa: ADA2, TNF
Cutaneous sarcoidosis: TNF, GLI1, CD274
Cutaneous syndactyly between fingers 2 and 5: ROGDI
Cutaneous syndactyly of toes: DYRK1A, MYH8, NECTIN1, NOG, SLC39A8
Cutaneous vascular malformation: KRIT1, GNAQ
Cutaneous xanthoma: ACAT1, NLRP3
Cutaneous/peripheral T-cell lymphoma: TNFRSF8, CSF1R, NOS1, NOS2
Cutis Gyrata Syndrome of Beare And Stevenson: FGFR2, FGFR1
Cutis Laxa With Severe Pulmonary, Gastrointestinal, And Urinary Abnormalities: LTBP4
